Organism: Homo sapiens
Source: miEAA, miRPathDB GO Biological process mature

microRNAs (7):
- hsa-miR-200c-3p
- hsa-miR-429
- hsa-miR-141-3p
- hsa-miR-4791
- hsa-miR-3201
- hsa-miR-200a-3p
- hsa-miR-200b-3p

microRNA set: presynaptic membrane assembly
